# Parkinsons Disease Pathway

Organism: Mus musculus
Source: miEAA, miRPathDB WikiPathways mature

microRNAs (4):
mmu-miR-421-5p, mmu-miR-21a-3p, mmu-miR-340-3p, mmu-miR-23a-5p
